Organism: Homo sapiens
Source: Gene Ontology annotations
Aspect: molecular function
Evidence codes: IBA biological aspect of ancestor; IDA direct assay; IMP mutant phenotype

Genes annotated directly (5):
- TP53 (tumor protein p53): enables, IDA PMID:8183576
- RAD54L (RAD54 like): enables, IDA PMID:22705370
- SMARCAL1: enables, IMP PMID:18974355; IDA PMID:22705370; IBA
- SMARCA1 (SNF2 related chromatin remodeling ATPase 1): enables, IDA PMID:22705370
- ZRANB3 (zinc finger RANBP2-type containing 3): enables, IDA PMID:21078962; IDA PMID:22704558; IDA PMID:22705370; IBA

GO term: ATP-dependent DNA/DNA annealing activity
An ATP-dependent activity that facilitates the formation of a complementary double-stranded DNA molecule.
Identifier: GO:0036310
Synonyms: nucleoside-triphosphatase activity involved in DNA annealing
Parent terms: is a ATP-dependent activity, acting on DNA; is a DNA/DNA annealing activity
